FOXA1 (mouse)
Mus musculus, Enrichr library TRANSFAC and JASPAR PWMs

Set type: genes with a predicted binding motif of a transcription factor near the promoter
Resource: http://jaspar.genereg.net/html/DOWNLOAD/

Genes (1705):
Plscr2, Syt9, Kpna3, BC068157, Cga, Fam240a, Ube2l3, Or52m2, Bsg, Commd5, Arl4a, Orc2, Alppl2, Mia2, Ccdc88a, Btf3, Borcs5, Ccdc124, Hemk2, Ceacam19, Trap1, Mybbp1a, Nfyb, Tnpo3, Xlr3b,
Atox1, Cmc2, Zbtb26, Vps11, Bbs7, Cacnb2, Mterf4, Fgf22, C1galt1c1, C1qtnf7, Lca5l, Pla2g4f, Gm9758, Rptor, Kif9, Thoc3, Prelid2, Pml, Them7, LOC100502953, Bfar, Or9r3, Was, Pttg1, Slc25a35,
Nhlrc3, Hif3a, Ankrd33, Sgk1, Spdya, Nfyc, Ffar4, Serpinc1, Wbp2, Nemp2, Zfp943, Xlr, Cubn, Platr26, Ap1s1, Ddx10, Enpep, Chst12, Zfp57, Ct45a, Washc3, Ralbp1, Or12e7, Bche, Pcdhga8,
Csta1, 1700029F12Rik, Zfp810, Kif11, Rpl17, Mrpl10, Tent2, Esp34, Ssxb1, Mfsd1, Mme, Alad, Rhox4e, Pdia3, Or8b48, Zfp42, Pigo, Trpc3, Nucb2, BC048562, Ankrd44, Rnaseh2c, Mmp25, Rab13, Pate8,
Psme4, Scamp2, Tpt1, Ctc1, Zfp94, Slc22a4, Golga7, Ptgds, Wdr59, Or4e5, Wdr93, Zc3h11a, Rhbdd2, Gnal, Zfp944, Fzd9, Pno1, Cd28, Ciz1, Actn4, Dusp16, Fcsk, Syngr1, Trrap, Srsf7,
Gprc5d, Chac1, Nup35, Rbm42, Spata31g1, Ankrd10, Hdac7, Sgpp1, Speer1h, Pou2f3, Dis3, Spmap2l, Rnaseh1, Eif1, Gm7244, Zfp27, Vav3, Cenpa, Alg9, Actr5, Morn3, Cyb5d2, Klra6, Ccp110, Pramel12,
Mtfr1, Fbxw7, Edf1, Gnrh1, Ptk2b, Fam174a, Rab42, Naa11, Marchf2, Neu3, Prkra, Phyh, Irak4, Defb33, Rtn2, Lrch4, Rc3h1, Hsd3b1, Mtrf1, Adcy1, Ppfibp2, Tfap2b, Rpap1, Hdac1, Brd9,
Slc35g3, Ddx47, Sh3d19, Gipr, Sf3a3, Fam3c, Slamf6, Neurod4, Sec11c, Fam169a, Slc46a2, Pabpc1, Cptp, E2f5, Ascc1, Rps8, Ppp3ca, Hormad1, Or4a77, Sar1b, Tm2d2, Cct6a, Cfap97, Dkk4, Utp11,
Tcaf2, Slc10a1, Mid2, Ca8, Grpel1, Xkr6, Nlrp4a, Psmd11, Ipo7, Stpg1, Lsm12, Ppm1b, Bbs4, Hcar2, Gpld1, Zfp280c, Syne1, BC024479, Cenpb, Reep4, Smc1b, Sdc3, 4933427D06Rik, Arl5c, Bud31,
S100a7l2, Prr13, Usp17ld, Mfap1b, Scn1a, Rec114, Gm5142, Pcmtd1, Adora3, Btnl10, Frmpd3, Tnfaip8, Vmn1r188, Pbdc1, Myt1l, Acox1, Try10, Mesp1, Fsip2l, Akap3, Tmem120b, Wdr74, Chfr, Arpin, Tln2,
BB287469, Tmem260, Or11n2, Grm1, Hyal3, Pjvk, Nacc2, Oser1, Polr1f, Pierce1, Phlda1, Il36rn, Lipg, Calcoco1, Fam204a, Slc39a2, Nutf2, Spire1, Or5t7, Gsdmd, Rhox4d, Hook2, Prame62, Myo5c, Fancc,
Abr, G3bp1, Orc5, Syap1, 4930522H14Rik, Trdmt1, Zfp558, Tfdp2, Gtsf1l, Tor1b, Tmem238, Coq4, Smu1, Actr2, Ppp2r5b, Pdk1, Lax1, Atp6v0e, Cyp4f15, Fmc1, Serpina12, Cstf3, Gch1, Popdc3, Or2t46,
Stx4a, Tmcc3, Pnck, Vwa5b2, Eef1e1, Pkmyt1, Tmem220, F9, Trib3, Paip2b, Sfmbt1, Atrx, Atg14, Zfp30, Hes7, Tmem209, Coq10a, Pdha2, Pdzrn3, Dapl1, Pde7b, Krt77, Or10a3n, Saa2, Rorb,
Dhrs9, Irf2, Adcy8, Abcd2, Lpar2, Rgs7, Cdc25a, Mob3c, Cntn5, A630073D07Rik, Pdpr, Zfp600, Calu, Pkp1, Borcs6, Ripk1, Rexo4, Polr3a, Trap1a, Fbxl18, Clca1, Ubxn4, Cutal, Eif4ebp2, Or5aq7,
Arhgef10l, Slc41a2, Klra19, Ankrd45, Spidr, Cdhr2, Efna1, Tgfbr2, Agrp, Lamp2, Wsb1, Letm1, Ap3s2, Gm12250, Uprt, Or2w2, Ogn, Pls3, Sirt5, Gpr75, Pde6c, Rab29, Smarca2, Il17c, Hdhd5,
LOC100040022, Cnpy2, Or5j3, Trmt9b, Gm14434, Bnipl, Ddx46, Vmn1r44, Pde4c, Lta, Pld1, Naga, Rnf111, Ppp1r42, Ifit1, Ddx56, Fbxl6, Ddah2, Cryba1, Cep192, 1700129C05Rik, Rrp12, Ripply3, Tex21, Rexo1,
Miga1, LOC100042428, Bbs10, Dnaaf10, Cep131, Plin5, Lyrm4, Dgkk, Becn1, Zbed3, Degs1l, Krt33a, Glipr1l2, Mrps35, Khdc1c, Stat5b, Gtf2h4, Ppp1r11, Hnf4g, Tnfsf12, Cfap100, Gltd3, Tex14, Hesx1, Lrrc9,
Mmel1, Mak, Fgl1, Fcgr3, Iars2, Sprr2i, Gimap5, Ltbp3, Zfp763, LOC100040160, Clec2h, Runx2, Osbpl5, Rfwd3, Spag11a, Gng10, Casp1, Cypt12, Myl4, Or9g8, Gpr157, Rai14, Or2l5, Lcn6, Galnt11,
Vps13c, Or5m10b, Mfn1, Kcnmb4, Elovl6, H2bc27, Dynlt1b, Fgg, Drc11l, Casp4, Cct8l1, Palmd, Drc8, Nle1, Wdr24, Ccl8, 3110001I22RIK, Star, Vps53, Bag6, Il33, Vegfa, Edem2, Or10q1, Gtf3a,
St6galnac6, Rhbdf2, Zfp282, Flvcr1, Atp5mc3, Ern2, Cr1l, Gm16367, Dctn6, Rbm20, Stom, Pip4k2c, Htr3a, Cphx1, Arhgap19, Rps6ka5, Uty, Tescl, Pabpc4l, Ska3, Rsrc2, Diras2, Zbtb34, Polr2k, Klra9,
Il1r2, Eif4e1b, Slc15a3, Fam161b, Gtse1, Pnpo, Alyref, Dolk, Osbpl10, Pde4dip, Uqcc1, Timm22, Znrf2, Ptpa, Stk38, Ccdc8, Ythdf2, Pate7, Tomm70a, Cfl2, Lypd4, Zfx, Timm10, Utp20, Gcnt1,
Rilpl2, Col11a1, Prss38, Atp6ap1, Atp5f1a, Pex11b, Clca4c-ps, Ints10, Upf3b, Slc4a3, Dync1li1, Ciao3, Mmp19, Plcg2, Polr1h, Rnf222, Nox3, Ankrd33b, Ssmem1, H4c6, Acad9, Cd59a, Pcgf3, Ldaf1, Aurkc,
Slc35f4, Pdia4, Btbd3, Rps9, Lgals1, Cst13, Limch1, Birc3, Rps23-ps1, Hsd17b14, Hpf1, Gltp, Mc5r, Cdc42, Dhrsx, Lrrc36, Ppm1k, Or2y1, Lman1l, Ankrd53, Dhh, Or2t26, Ube2v1, Clip4, Nfil3,
Kif2c, Ralgapa1, Slc30a9, Lama3, H2AFB1, Tmed11, Clic1, Zmym1, Rhox11, Cdh13, Il17ra, Pet117, Tyw1, Tpm3, Rbm8a2, BC051665, Tafa3, Grid2ip, Kiss1, Notch4, Or8c16, Gm2026, Rdh8, Mael, Ddx39a,
Sema6d, Zfp982, Mat2b, Rbm44, Eif5a, Gid4, Tmem184b, Supt5, Mrgprb2, Ctsa, Pigp, Cd59b, Or7a41, Gm13547, 2210016L21Rik, Papola, Eif4h, Dhx33, Mettl16, Sult1c2, Ckap2, Sntn, BC055004, Tktl1, Spart,
Dpysl2, Drp2, Psap, Pmm1, Nt5c2, Hdac6, AIM1, Aar2, Rab3gap1, Ruvbl1, Pkd1, Zfp11, Ube2g1, Upk3b, Chek2, Phb1, Pars2, Tmem40, Speer3, Elac1, Daam1, Or4f7, Colec12, Plrg1, B3gnt2, Elavl3,
Prim2, Atrip, Gpr156, Ankrd54, Or8b39, Trim2, Phf20, Nr5a1, Brwd3, Hnrnpf, Prc1, Zfp638, AU018091, Ugt2b1, Cacna1c, Bbc3, Adh5, Ugt1a7c, Tmco2, Lpxn, Eif4e, Spmip3, Slc33a2, Csdc2, Mesp2,
Fgfbp3, Or5w1, Gnmt, Slc43a3, Nusap1, Fpgs, Xlr3c, Mrps2, Polr1has, Ulk2, Acat1, Nmral1, Lrrc8c, Med6, Boc, Fabp6, Ldlr, Irf7, Rita1, Bbof1, BC004004, Epsti1, Spin2d, Klhl11, Fgb,
Obox3, C3ar1, P4htm, Themis, Rps28, Dcaf11, Fcer1g, Chil3, Psmc3, Ldb3, Ptpra, Rpl28, Bsn, Pik3c2g, Srpx, Mrps9, Abca17, Klhdc10, Cttnbp2, Nlrp4b, Coq2, Lst1, Dtx2, C87977, Cgref1,
Ripor2, Ciroz, Cfap410, Synb, Xcr1, Parp16, Pwp2, Tbx22, Scn7a, Cpa1, N4bp2l1, Tmem177, Snx29, Msn, Fads2, H2-Q8, Ccr4, H2-Q9, Mtres1, Npsr1, Fndc7, Cibar1, Eif2b3, Kpna7, Apoa1,
BC125332, Champ1, Mboat4, Rsrp1, Or2f2, Iars1, Gm10665, Tmem229b, Cfap53, Rab19, Ubr1, Prl7a2, Or8k18, Eif3j1, Sycp2, Krt18, Zzef1, Bmp8a, Rimbp2, Gad1, Efl1, Or2t45, Mars2, Gm10731, Kntc1,
Slfn10, Zfp119b, Grn, Zfp712, Gm11544, Cpt1c, Lmf1, Cetn3, Rhox4g, Cox6b1, Clgn, Prr14l, Rmnd5b, Hs6st1, Fosb, Slc22a16, Zmat2, Pcyt1b, Erbb3, Zfp870, Degs2, Ryk, AU018829, Taok1, H2-Eb1,
Fabp4, AI462493, Zbtb21, Mvb12a, Herc4, Ercc6l2, Asnsd1, Lsm10, Kcna4, Mrpl48, Crat, Tulp1, Cenpi, Pcna, Kat14, Dlgap5, Pafah1b2, Otulin, Or6c66b, Oit3, Ltb, 1700034E13Rik, Zfp174, Zfp599, Nxt2,
Ndufc1, Or11g27, Npy6r, Itgal, Eloc, Pdf, Spdye4a, Anapc7, Creg2, Glmn, Rnf7, Palb2, Eef2, Gm17019, Or5p57, Irak1, Nrg1, Vmn2r95, Fcf1, Trappc2b, Cdhr4, Prickle2, Endod1, Magi1, Nlrp12,
Cd274, Gabra6, Ltbp4, Ccng2, Lrrc61, Nrcam, Zkscan14, Crnkl1, Awat2, Mettl15, Ryr1, Lbh, Vmn1r212, Lvrn, Senp5, Ihh, Rpl11, Jmjd6, Spag9, Ufm1, Mbtps2, Arpc4, Topbp1, Metap2, LOC100040911,
Atad5, Bcap29, Trim27, Nr6a1, Tmub2, Gm2663, Chic2, Krtap9-21, Cryba2, Pfkp, Tmem221, Ssh2, Krt14, Srp9, Oasl2, Tmem215, Pde4b, Psmd7, Ackr5, Ccz1, Eif1ad7, Uqcrb, Pitpnc1, Arih1, Apool,
Manba, Tmem94, Plin4, Aagab, Mpc1l, Or8k40, 4930407I10Rik, Sting1, Fgfr1, Sbno2, Fam217a, Smim33, Elf1, Pfn4, Sorbs1, Sipa1l3, Bri3, Mkrn2os, Ppp1r12c, Arl6ip5, Or8b41, Bpnt2, Cnksr1, Med17, Glyr1,
Or5ac22, Map7d2, Prkcz, Ptprn, Srbd1, Crisp3, Tnfsf10, Lrrc25, Mrpl45, Nme1, Rmdn2, Zscan12, Chia1, Garin1a, C2, Or52ab2, Gper1, Zfp866, Or6c212, Slc60a2-ps2, Stc2, Mlh3, Nr2f2, Cdc6, Naa16,
Pik3cd, Knl1, Dnm2, Aifm1, Nr1h2, Chchd3, Acvr1b, Lsm5, Dna2, Rrs1, Slc5a4b, Cdk5rap1, BC096441, Nsa2, Adsl, Zfp758, Lancl1, Or52ae9, Lgals2, Prr19, Tmtc4, Dcp2, Sdcbp, Vdac1, Pus7l,
Kcnk2, Khdc1a, Dis3l2, Col2a1, Parl, Fbl, Ifit2, Trappc6b, Bspry, Zfp106, Ensa, Flrt1, LOC100041223, Ppp4r2, Cpn1, Pdzrn4, Smarca4, Rrp1b, Gpd2, Nhp2, Uba7, Rnf215, Larp4, H2-M10.2, Csn1s2a,
Spry3, Or4f58, FUT10, Triml2, Tsks, Znhit2, Elane, NAT6, Sbp, B230219D22Rik, Apol10b, Pik3r3, Fbxw17, Eif3h, Tcf15, Eif4b, Gfpt1, Fcho2, Cfap44, Rnase2b, Dyrk1b, Mr1, Cyp2a22, Cul4b, Nr1h5,
Mlst8, Pja1, Myo18a, a, Eny2, Nf2, Tfip11, Caap1, Mettl18, Spr, Adck5, Ppat, Hsd17b6, Jade1, Gm57858, Ergic3, Ccn3, Uts2r, Lgi4, Psmb5, AU021092, Wdr18, Tmc4, Paf1, Mrs2,
Mageb6b1, Smim48, Glod4, Tspan12, Slfn4, Fmo3, Dffb, Crebzf, Cbx1, Slc60a2-ps1, Fkbp5, Ccdc77, Adora2b, Or5p59, Gtf2h1, Stx1a, Slc39a14, Shroom2, Dzip1l, Slc25a44, Snx10, Rbmxl2, Apof, Pcdhga10, Colec11,
Zfp942, Supt4a, Capn2, Slc23a1, Or8k30, Gne, Trub2, Utp14a, Dennd1a, Etnk1, Taar8b, Inka1, Kpna6, Chodl, Mcts1, Serpinb5, Or2n1e, Kit, Shcbp1, Gfod2, Frmd8, Umps, Lep, Cox7b2, Rnf217,
Entpd7, 6430550D23Rik, Strbp, Odf2l, Pkig, Pcsk1, Rdh12, Mrps22, Iqch, Ces5a, Plpp3, Pes1, Ddx19a, Foxp3, Snx24, Sirt4, Isg15, Mcmbp, Rhox4c, Edrf1, Taar7f, Setdb1, Gpr174, Or4c118, Vmn1r201,
Or5t15, Npas1, Nufip2, Sdcbp2, Bnip5, Rae1, Olfm3, Rps5, Abcd4, Wtip, Mob1a, Xlr3a, Slc8a1, Ppp1ca, AI661453, Mospd2, Rps19bp1, Myoz2, Or4g17, Mef2b, Rps23, Abcc2, LOC100039614, Chdh, Slc28a2b,
Pde3a, Tubb4b, Naxe, Isl1, Ptcd3, Tomm5, Usp48, Thap4, 4833420G17Rik, Slco6d1, Lars2, Tnfrsf12a, Ier3ip1, Dnajc5, Krt27, Sertad1, Fstl5, Armh3, Vmn2r71, Pom121l2, Cog7, Slc17a3, Trim36, Or4c58, Foxa3,
Lck, Tmc5, Cblc, Dnajc16, Spata33, Scg3, Mzf1, Gas2l2, Tafa4, Ms4a3, Zgrf1, Atg7, Dgke, Kdm8, Nkain3, Dhx34, Pramel7, Tap2, Lysmd3, Rpl9, Xiap, Or52d1, Morc2a, Fkbp6, St7,
Or10ak7, Kdf1, Ildr2, Kif15, Serpind1, Sdad1, Ccl25, Siglec1, Adra1b, Zfp366, Klrg2, Polr2d, Rimbp3, Ppp6r2, Itih3, Btrc, Slc2a5, Wdr17, Pnldc1, Vta1, Ufc1, Vmn1r77, Slc24a3, Pld3, Mttp,
Mphosph10, Necab1, Dnajc15, Saa1, Romo1, Rpl23, Esrrg, Jakmip3, E2f2, Pou2f2, Atad3a, Capn3, Them5, Uros, Tsen2, Ecscr, Prss21, Sbpl, Uqcrfs1, Cdkn3, Zscan5b, Mtus1, Stbd1, Postn, Lrrc66,
Ralyl, Rnf8, Cdc37, Nicn1, Mad1l1, Or4p7, Melk, Arcn1, Bmp4, Rpusd3, Crk, Hprt1, Usp2, Rhox4f, Or10h28, Trim66, B4galnt4, Timd2, C87436, Snrpb, Ttc36, Nkap, Ucn3, Gpsm2, Tmed10,
Katnal2, F2rl2, H2-Q2, Mansc4, T2, Cxcr4, Or51a7, Stpg2, Anp32e, Nme4, Gulo, Aaas, Apom, Arel1, Vmn2r94, Iigp1, Spmip9, Iffo2, Mrnip, Gtpbp3, Crcp, Gm14430, Atp5mc1, Arsg, Uba2,
BC089491, Tgm3, Gas6, Exosc4, Fam219a, Mov10l1, Or8b42, Reps2, Miga2, Yes1, Prr14, Mrpl55, Nkpd1, Cdc5l, Tgs1, Tm7sf3, Acp7, Jsrp1, Fabp2, Max, Smarcad1, Polrmt, Slc25a5, Fuz, Gm5622,
Pkib, Paics, Aarsd1, Stau1, Eif4ebp1, Arhgap39, Eefsec, Crocc, Prx, Efr3b, Zc3h12a, Gdf3, Saxo4, Spata25, Cdk10, Sat2, Pcgf5, Rack1, Or51ag1, Gtf2b, Pde8b, Itm2b, Cd300lf, Mcrs1, Wdr90,
Cxcl1, Senp3, Cercam, Dhx57, Psca, Tex13a, Or6c1, Ogdh, LOC100039574, Dusp5, Plac9, Zscan21, Tnfrsf18, Mrps24, Trim32, Chrnb4, Vwf, Pkdrej, Trim6, Hsf2bp, Csnk2a2, Or8h10, Stradb, Fcmr, Acsf3,
Cst6, Aacs, Wdr81, Wipf1, Cav1, Arpp21, Nolc1, Sae1, Kcna3, Olfr908, Nedd1, Slc7a10, Hnf1a, Eif1ad4, Ramacl, Chit1, Cldn6, Clpb, 4921509C19Rik, Cyp2u1, Ndufb10, Tspo, Nmnat1, Fancd2os, Slc13a2,
Pias3, Wee1, Nobox, Ptk2, Rev1, Cntln, Rplp2, Sccpdh, Lrrc2, Abca6, Bex2, Tmem50b, Dppa2, Fam186b, Lsm1, Kcnj15, Ms4a13, Coro2a, Sgcd, Zfp81, Ppme1, Ttc39d, Zbtb4, Wwox, Rab11b,
Adam12, Ptrh2, Mrpl35, Tafa1, Sgsm3, Nr1h3, Esp31, Orai1, Stk38l, Ybx3, Cstf2t, Klra7, Sars1, Cmtm8, Wif1, Zfp113, Slc38a6, Mettl13, Mrps30, Eif2s3y, Mmadhc, Uimc1, G6pc3, Fam178b, Asah1,
Oog1, Laptm4a, Cited4, Rbpj, Parp1, Cyp21a1, Znhit6, Cby1, Shmt2, Grk2, Prl3d3, Cluh, Cenpm, Dynlrb2, Dync2i2, Or6c68, Nsd3, Slc46a1, Ttc1, Ptpn4, Zfp872, Ctnnbip1, Ubp1, Lgals7, Fbxw8,
Gnas, Aldh1l2, Awat1, Tmem164, Bbs9, Slc52a2, Zrsr2-ps1, Shisa3, Prss45, Mcrip2, Lrp1b, Ubox5, Ttf2, Stk17b, Coasy, Ambra1, Cdk11b, Zfp169, Zbed6, Skint6, Stoml1, Cpxcr1, Zfp182, Avpr2, Tspan15,
Tm4sf19, Rnf181, Ang4, Ccnc, Ckap5, Mcm3ap, Myt1, Nudt2, Bmal2, Rpl3l, Adprhl1, Abca4, Pcgf6, Gucy1a2, Slco1c1, Gen1, Vmn2r74, Psmc1, Cass4, Cst5, Cbln2, Cfap300, Pdia5, Arhgap20, FAM47A-PS,
Zfp40, Gm14308, Uba52, Gemin5, Dlgap1, Dennd6b, Ubl5, Zmym3, B3galnt1, Mob1b, Ptpn6, Npl, Rida, Nlrp4e, Eif3c, Prkrip1, Tspan11, Rhog, Hdac5, Smg9, Gm5134, Adgrf2, Cdk2ap1, Or8d1, Epor,
Pdk3, Otos, Zfp937, Vmn1r69, Plekhb1, Med1, Rbm12b1, Rangap1, Cenpt, Pcolce2, Rbfox2, Nipal3, Vmn1r60, Tlr1, Srsf12, Or4c121, C5ar1, Ttc14, Zfp280b, Or51s1, Tra2a, Lmna, Tekt2, Ttll1, Hpdl,
Anapc16, Zfp318, Pabir3, Ahctf1, Zfp354c, Thoc7, Adamts6, Trim13, Gm11992, Khdc1b, Eif1ad3, Smpd3, Zfp472, Prkab1, Cd209b, Frk, Disp2, 1700013G24Rik, Stk35, Speer1m, Dph2, Sirpa, Rbm28, Paqr3, Satb1,
Chrm5, Slc10a5, Ell2, Rhox4a, Inip, Taf9b, Uchl3, Trim63, Chpt1, Entpd8, Cxcr2, Arhgef28, Mlxipl, H2-Q7, Brdt, Vcp, Rhox4b, Dennd4c, Ndufaf5, Slc1a2, Tbc1d14, Magi2, Bpnt1, Spin4, Atic,
Ooep, Ltv1, Ank3, Gys2, Zkscan5, Eif1ad6, Fkbpl, Gpr37l1, Setdb2, Tti1, Prr23a2, Mt1, Map6d1, Rab27a, Ubxn2a, Rpl23a, Kmt5a, A4galt, Zfp82, Ctrb1, Vip, Rabggta, Fbxo6, Cdh9, Or5w15,
Myl6b, Cdyl, Rnf144b, Grap, Nid2, Mrtfb, Gm10670, Med24, Ager, Rbm8a, Aldh7a1, Ece1, Ccdc102a, H2-Q4, Sash1, Msx3, Dcc, Riok1, Defb52, Pgcka1, Kat2b, Cnep1r1, Neurod1, Clp1, Or6z5,
H2-Q6, Or8g33, Sertad4, Hmgn5, Sass6, Nxpe3, Igsf23, Syngr3, Dcn, Or52d3, Prodh2, Vrk2, Azi2, Tctn2, Zfp114, Tlcd4, Kif19a, Faap20, Pus7, Zfp398, Tia1, Ercc2, 6430548M08Rik, Tppp2, Cyp2j6,
Sf3b5, Prl2c5, Bmyc, Usp37
